Set: PMC4689453-pone.0145702.s002.xlsx-Down-regulated genes-Unnamed 1
Species: Homo sapiens
Database: Enrichr library Rummagene signatures
Study: PMC4689453
Set type: gene sets mined from supplementary tables of open-access papers
Resource: https://rummagene.com/

Labelled down (392):
CSAD, UQCRH, FER, LRRN4, PHGDH, ATG10, MFSD11, PLA2G15, DUS1L, ACE, SERPING1, ARHGEF19, PON2, AGPAT2, SDR42E1, HAPLN3, SCARB1, OPTN, WBP11, RPS15A, DLGAP3, CCT3, AQP9, PLCXD2, SLC6A3,
CFAP53, MPRIP, NPC1, CDC42EP1, LIPA, TIFAB, DPPA4, NFE2L1, DEPDC7, NFYB, ZKSCAN5, CSRP2, APBB3, SERPINC1, DNASE2B, FAM177A1, AHCY, F13B, STEAP4, GLS2, ALDH1L1, PCSK4, CHMP7, TRMU, SH3RF2,
ZFHX4, RWDD2A, MTARC2, TMPO, SLC17A2, PFKFB3, MPZL2, SRRM1, PSAT1, PPP1R9A, CCN5, CYP1A1, UGGT2, UBL3, FLRT3, IKZF4, SRCAP, GAL3ST2, GJB1, PYGM, NAALADL1, CLU, BPHL, REEP2, SPATA20,
MATCAP1, ABCA6, CA5A, SH3YL1, ACSF3, COX7B, AMER1, DDX60, TIPARP, PRR15L, PIM1, ZNF786, TF, PURG, OCIAD1, ASS1, SERHL2, DGLUCY, TUBA3C, WDR72, PSMB1, AGAP2, PHYH, CCNG1, SFTPB,
PNPLA1, SFI1, IGFBP2, SLC25A27, ABCC12, BPTF, PSME2, KNDC1, SULT2A1, TRIM28, MAPK7, TMEM185A, BCO2, GSTP1, CBS, PFKP, ITCH, FN1, TTC39C, TUBAL3, ECI2, COX20, QDPR, CNPPD1, TOR3A,
CARMIL3, CLK1, ZNF420, F7, CPB1, ABI3BP, PCCB, ITIH2, SLC10A1, HSD17B7, FTCD, SLC18B1, RNF130, TPH2, GOLGA4, FGB, TLE6, COL9A3, UQCRHL, MDH2, PLG, TRAF1, OGDH, AHSG, FAM53C,
PLEKHA6, TMEM25, HDC, PRCC, SREBF2, CA4, SFTPC, MELTF, HSP90AB3P, NIPSNAP3A, RCN1, CDC42BPB, HOMER2, MYO7A, STK11, AGXT, NIPSNAP3B, DMBT1, IFRD1, GSTO2, MASP2, GRB10, BCO1, SRSF7, ALG12,
PECR, CXCL10, SELENOP, PSMD3, LATS2, TYMP, GSE1, AGER, MCM8, CTSB, LRP5, OR6S1, HDHD5, P4HA1, ZNF185, TUBGCP2, MAEL, PZP, FN3K, POU4F3, MMP7, WDR27, RMND1, EXOC3L1, POLR2H,
SLC23A1, CNOT11, COL12A1, EFNA1, NFKBIZ, DGAT2, RBM12B, ZBTB48, HAAO, MAP2K6, PADI1, LIPC, U2AF1, HFE, BATF2, MGST2, SLC5A3, CP, GSTM4, PADI3, EPCAM, RASGEF1B, CLDN2, ALDH5A1, GRB7,
NME8, ATP5F1A, LONP2, SRRM2, RSRP1, WIPF1, DDO, CPB2, INSYN2A, LAYN, ETNK2, MTTP, DHRS7, RAB26, PFKFB1, ANPEP, DNAH9, DDX5, CRYL1, SRSF4, CYP7A1, C8B, GGN, HSPE1, PTPRN,
PHF7, SPRY4, LRATD1, IL1RAPL2, DAZAP1, ATP7B, SVBP, CBL, IHH, TEX12, RPAIN, SMIM24, SULT1E1, HK1, XBP1, CCDC86, MAMDC2, CADM3, COL3A1, GCNT4, CALR3, RIMOC1, CDO1, TXK, ACHE,
PLA2G3, AUTS2, NETO2, HRG, DDX56, BHMT2, FBXO22, EEF1D, SEMA4G, HLA-DMA, ACOD1, MTMR3, RASL11A, HEATR4, PARP4, THEM5, ALAS2, SERHL, SERPINA6, SFRP4, TM7SF3, ATP5F1B, FAM110B, TREH, PRODH,
HNRNPM, HSP90AB1, SLC38A4, A1CF, DACT2, HINT2, GJB2, HHIPL1, GPX2, DTNA, LRRC66, NNAT, GCK, SLC5A9, KRT23, PRPF19, POPDC3, HPN, CREB3L3, PRRC2A, CTSZ, NIPSNAP1, ACAD10, KHK, SESTD1,
PCBD1, TENT4B, SLC2A1, PBLD, MS4A10, CUBN, TMBIM1, SPCS2, TP53INP1, FGL1, SGF29, ST6GALNAC1, SHROOM2, CDCP2, CCDC158, PCSK6, UROC1, TCF25, IL1RAP, TM6SF2, DDX3X, POU2AF3, ACTR6, TOMM40L, SHBG,
TRAPPC4, DMXL2, GMNN, NNMT, TFAP2E, LTF, CALU, MTSS1, ABHD1, ASIC5, CCDC38, NME5, CPNE2, SERPINE3, NAGS, NR1I2, MYO1B, GNAS, CAT, DHX34, GTF2IRD1, TM4SF5, MBL2, TUBA3D, PXMP2,
ZSWIM3, IDNK, SERPINA10, TM7SF2, WFDC2, DPYS, CYP39A1, RANGAP1, CYP1A2, MNX1, KLHDC9, ADAMTS2, TFRC, RTN4, TENT5C, FAM20C, COLEC10
